Organism: Saccharomyces cerevisiae
Source: YeastEnrichr library PPI Hubs BioGRID 2018
Set type: interaction partners of the named gene

Genes (86):
ACH1, ACM1, APC1, BEM2, BMH1, BMH2, CCNB1, CCR4, CCT2, CCT3, CCT4, CCT7, CDC14, CDC16, CDC20, CDC23, CDC27, CDC28, CDC33, CDC39, CDC5, CHA1, CIN8, CLB2, CLB3,
CLB5, CLN2, DHH1, DOC1, DOP1, ECM29, FIR1, GEA2, HSL1, HSP26, HSP60, IME2, IQG1, ISW1, KAP123, KIF22, LOC576779, MCM3, MCM6, MET10, MKT1, MON2, MPS1, MPT5, MSN5,
NAB2, NAP1, NDD1, NEW1, NIP1, NRM1, OSH2, PDR3, PDS1, PSE1, PTTG1, PUF3, PYC1, RPG1, RPO21, SAP155, SEC21, SEC26, SGO1, SPO13, SPT21, SSB2, TEF2, TIF4631, TOS4,
UBC1, UBC4, UBP15, UBR1, UFD2, VPS1, VTS1, YBR138C, YCK1, YHP1, YPK1

Gene set: CDH1
